Organism: Homo sapiens
Source: Human Protein Atlas

Genes (178):
AGFG2, ALDH18A1, ALDH1A3, ALOX15, AMY1A, AMY1B, AMY1C, ANKRD30A, ANKRD36C, ANKRD65, AQP5, ARHGEF19, ATP12A, AZGP1, BARX2, BEND5, BLM, BPIFA1, BPIFA2, BPIFB1, BPIFB2, BPIFB6, C5orf46, C6orf58, CA6,
CALML5, CAPN13, CCDC160, CCL28, CCNO, CD46, CDC20B, CDH26, CFTR, CHD3, CHI3L2, CHRM3, CHST4, CHST6, CHST9, CLDN2, CST1, CST2, CST4, CST5, CXCL1, CXCL17, CXCL6, CYP2A13, CYP2F1,
CYP4X1, DEFB1, DLG3, DMBT1, DNAJC17, DNASE2B, DTNB, EHF, EPRS1, EYA2, F3, FAHD2A, FAM111B, FAM114A1, FDCSP, FNBP1L, FOXC1, FURIN, FUT2, FUT8, FXYD2, GDF5, GJC3, GOLGB1, GSTA5,
H6PD, HCAR1, HOMER2, HTN1, HTN3, ILDR1, LACRT, LCN1, LCN2, LHFPL7, LMO4, LMX1B, LPO, LRIG3, LXN, LYZ, MCFD2, MCIDAS, MEIS2, MMP13, MMP7, MSLN, MUC19, MUC5B, MUC7,
MUCL1, NAALADL2, NDRG2, NEURL3, NHSL3, NTN1, NXPE2, ODAM, ODR4, OPRPN, OTX1, OVGP1, PAIP2B, PCYOX1, PDCD4, PER2, PIP, PLCB1, PLEKHS1, PLPP2, PPP1R9A, PRB1, PRB2, PRB3, PRB4,
PRH1, PRH2, PRR27, PRR4, PTPRU, RAI1, RARRES1, RBBP9, RNASE8, RTP4, SCARA3, SCGB1A1, SCGB2A2, SCGB3A1, SCNN1A, SCNN1G, SEC23B, SERPINB11, SFRP1, SH3BP4, SH3RF1, SHISA2, SIX1, SIX2, SLC12A2,
SLC13A5, SLC15A2, SLC31A2, SLITRK6, SLPI, SMCO4, SMR3A, SMR3B, SOX4, SOX9, SRGAP3, STATH, STK39, TCN1, TESC, TLX1, TMC5, TMED3, TMPRSS5, TNFRSF19, UGT2B11, UGT2B28, UTP20, VMO1, WFDC2,
WFDC6, ZG16B, ZNF704

Gene class: Single cell expression cluster 38: Secretory epithelial cells - Exocrine secretion
